# distal medulla glial cell

Organism: Drosophila melanogaster
Source: Alliance of Genome Resources curated wild-type expression

Glial cell located proximal to the marginal glial cells. They elaborate long processes and wrap R cell axons in the medulla, which stop precisely at the base of expanded R8 and R7 growth cones. They also extend processes to the bottom of the lamina furrow (Poeck et al., 2001).

Genes expressed here (2):
- Vdup1 (Vitamin D[[3]] up-regulated protein 1): (third instar larval stage, immunohistochemistry) PMID:18262515
- alrm (astrocytic leucine-rich repeat molecule): (adult stage, in situ reporter) PMID:22351615

Identifier: FBbt:00100528
Parent terms: is a adult medulla neuropil associated glial cell
